Gene set: GOBP_POSITIVE_REGULATION_OF_LEUKOCYTE_DEGRANULATION
Species: Mus musculus
Database: MSigDB 2026.2.Mm, GO biological process
Description: positive regulation of leukocyte degranulation
Exact source: GO:0043302

Members (36):
Tac1, Adora2b, Crhr1, Cd177, Fgr, Ptafr, Lamp1, Itgb2, Ms4a2, Ighm, Gata1, Cd160, Lypd11, Ighe, Vamp8, Syk, Pla2g3, Sphk2, Ap1g1, Gab2, F2rl1, Adora3, Fcer1g, Il13, Gata2,
Il4ra, Lypd10, Stxbp1, Itgam, Stxbp2, Il4, Pld2, Stx4a, Snx4, Fcer1a, Itgb2l
